# DNA insertion or deletion binding

Organism: Gallus gallus
Source: Gene Ontology annotations
Aspect: molecular function
Evidence codes: IBA biological aspect of ancestor

Binding to a double-stranded DNA region containing an insertion or a deletion.

Genes annotated directly (1):
- MSH3 (mutS homolog 3): contributes to, IBA

Further genes annotated to more specific terms (4):
MSH2, MSH6, PCNA, PMS2

Identifier: GO:0032135
Synonyms: insertion binding
Parent terms: is a mismatched DNA binding
Child terms with annotated genes: single base insertion or deletion binding (4); dinucleotide insertion or deletion binding (3)
